Disease: Dowling-Degos disease
Species: Mus musculus
Database: Alliance of Genome Resources disease annotations
Description: A pigmentation disease characterized by a reticulate pattern of abnormally dark skin coloring, particularly in the body's folds and creases.
Identifier: DOID:0060256
Synonyms: acropigmentatio reticularis; dark dot disease; DDD; Dowling-Degos-Kitamura disease; reticular pigment anomaly of flexures; RPK
Parent terms: is a Hyperpigmentation; is a Genetic Skin Diseases; is a Papulosquamous Skin Diseases
Child terms with annotated genes: reticulate acropigmentation of Kitamura (1)
Evidence codes: IEA electronic annotation

Associated genes (3):
- Krt5 (keratin 5): implicated via orthology, IEA based on KRT5 (Hsa)
- Pofut1 (protein O-fucosyltransferase 1): implicated via orthology, IEA based on POFUT1 (Hsa)
- Poglut1 (protein O-glucosyltransferase 1): implicated via orthology, IEA based on POGLUT1 (Hsa)

Further genes annotated to more specific terms (1):
- Adam10 (a disintegrin and metallopeptidase domain 10)
